Organism: Saccharomyces cerevisiae S288C
Source: Gene Ontology annotations
Aspect: biological process
Evidence codes: IBA biological aspect of ancestor; IDA direct assay; IMP mutant phenotype

Genes annotated directly (5):
- TPO1 (polyamine transporter TPO1): involved in, IMP PMID:9920864
- PTK2 (protein kinase PTK2): involved in, IMP PMID:9154797
- DUR3 (Dur3p): involved in, IDA PMID:17218313; IMP PMID:17218313; IBA
- UGA4 (Uga4p): involved in, IMP PMID:14985124
- SAM3 (bifunctional polyamine/amino acid permease SAM3): involved in, IDA PMID:17218313; IMP PMID:17218313

GO term: putrescine transport
The directed movement of putrescine into, out of or within a cell, or between cells, by means of some agent such as a transporter or pore. Putrescine is 1,4-diaminobutane, the polyamine formed by decarboxylation of ornithine and the metabolic precursor of spermidine and spermine.
Identifier: GO:0015847
Parent terms: is a polyamine transport
